negative regulation of meiotic joint molecule formation
Saccharomyces cerevisiae S288C, Gene Ontology annotations

Any process that decreases the frequency, rate or extent of meiotic joint molecule formation. Meiotic joint molecule formation is the conversion of the paired broken DNA and homologous duplex DNA into a four-stranded branched intermediate, known as a joint molecule, formed during meiotic recombination.

Identifier: GO:0010947
Parent terms: is a regulation of meiotic joint molecule formation; is a negative regulation of cell cycle process; is a negative regulation of reproductive process
Regulates: negatively regulates meiotic joint molecule formation
Aspect: biological process
Evidence codes: IGI genetic interaction

Genes annotated directly (1):
- SGS1 (ATP-dependent DNA helicase SGS1): involved in, IGI with MUS81 PMID:18691964
